Relations of Homo sapiens RMRP in curated interaction databases, through Pathway Commons

RMRP interacts with ILF3 (BioGRID) [PMID 22751105]; POP4 (BioGRID) [PMID 10352175]; VIRMA (BioGRID) [PMID 29507755].